microRNA set: GO0003735 structural constituent of ribosome
Species: Homo sapiens
Database: miEAA, miRWalk GO mature

microRNAs (165):
hsa-let-7a-5p, hsa-let-7b-5p, hsa-let-7c-5p, hsa-let-7d-5p, hsa-let-7e-5p, hsa-let-7g-5p, hsa-miR-1-3p, hsa-miR-100-5p, hsa-miR-101-3p, hsa-miR-103a-3p, hsa-miR-106b-3p, hsa-miR-106b-5p, hsa-miR-107, hsa-miR-10a-5p, hsa-miR-10b-5p, hsa-miR-1180-3p, hsa-miR-1226-3p, hsa-miR-1227-3p, hsa-miR-1229-3p, hsa-miR-1237-3p, hsa-miR-124-3p, hsa-miR-1247-5p, hsa-miR-1250-5p, hsa-miR-125a-5p, hsa-miR-125b-5p,
hsa-miR-1260b, hsa-miR-128-3p, hsa-miR-1296-5p, hsa-miR-1301-3p, hsa-miR-1303, hsa-miR-1307-3p, hsa-miR-130b-5p, hsa-miR-132-3p, hsa-miR-139-5p, hsa-miR-140-3p, hsa-miR-148a-3p, hsa-miR-148b-3p, hsa-miR-149-5p, hsa-miR-155-5p, hsa-miR-15b-5p, hsa-miR-16-5p, hsa-miR-17-3p, hsa-miR-17-5p, hsa-miR-181a-5p, hsa-miR-181b-5p, hsa-miR-181d-5p, hsa-miR-182-3p, hsa-miR-182-5p, hsa-miR-183-5p, hsa-miR-185-5p,
hsa-miR-186-5p, hsa-miR-18a-3p, hsa-miR-18a-5p, hsa-miR-191-5p, hsa-miR-1914-5p, hsa-miR-1915-5p, hsa-miR-192-5p, hsa-miR-193a-5p, hsa-miR-193b-3p, hsa-miR-193b-5p, hsa-miR-195-5p, hsa-miR-196a-3p, hsa-miR-196a-5p, hsa-miR-196b-3p, hsa-miR-197-3p, hsa-miR-19b-3p, hsa-miR-204-5p, hsa-miR-20a-3p, hsa-miR-20a-5p, hsa-miR-21-5p, hsa-miR-215-5p, hsa-miR-218-5p, hsa-miR-22-3p, hsa-miR-22-5p, hsa-miR-221-3p,
hsa-miR-221-5p, hsa-miR-222-3p, hsa-miR-23a-3p, hsa-miR-23b-3p, hsa-miR-24-3p, hsa-miR-25-3p, hsa-miR-25-5p, hsa-miR-26a-5p, hsa-miR-26b-5p, hsa-miR-27a-3p, hsa-miR-27b-3p, hsa-miR-296-3p, hsa-miR-29a-3p, hsa-miR-29b-3p, hsa-miR-301a-3p, hsa-miR-30a-3p, hsa-miR-30a-5p, hsa-miR-30b-5p, hsa-miR-30c-5p, hsa-miR-30d-5p, hsa-miR-30e-3p, hsa-miR-30e-5p, hsa-miR-31-5p, hsa-miR-3188, hsa-miR-32-5p,
hsa-miR-3200-3p, hsa-miR-320a-3p, hsa-miR-320b, hsa-miR-324-3p, hsa-miR-324-5p, hsa-miR-328-3p, hsa-miR-330-3p, hsa-miR-330-5p, hsa-miR-331-3p, hsa-miR-339-3p, hsa-miR-33a-5p, hsa-miR-340-3p, hsa-miR-342-3p, hsa-miR-346, hsa-miR-34a-5p, hsa-miR-3605-3p, hsa-miR-361-3p, hsa-miR-361-5p, hsa-miR-3615, hsa-miR-3622a-3p, hsa-miR-374b-5p, hsa-miR-378a-3p, hsa-miR-378c, hsa-miR-3943, hsa-miR-421,
hsa-miR-422a, hsa-miR-423-3p, hsa-miR-423-5p, hsa-miR-425-5p, hsa-miR-454-3p, hsa-miR-455-3p, hsa-miR-484, hsa-miR-501-5p, hsa-miR-502-3p, hsa-miR-503-5p, hsa-miR-504-5p, hsa-miR-505-3p, hsa-miR-505-5p, hsa-miR-576-5p, hsa-miR-590-3p, hsa-miR-615-3p, hsa-miR-636, hsa-miR-652-3p, hsa-miR-671-5p, hsa-miR-7-5p, hsa-miR-744-5p, hsa-miR-760, hsa-miR-766-3p, hsa-miR-769-3p, hsa-miR-769-5p,
hsa-miR-877-3p, hsa-miR-877-5p, hsa-miR-92a-1-5p, hsa-miR-92a-3p, hsa-miR-92b-3p, hsa-miR-93-3p, hsa-miR-93-5p, hsa-miR-935, hsa-miR-940, hsa-miR-941, hsa-miR-96-5p, hsa-miR-98-5p, hsa-miR-99a-5p, hsa-miR-99b-3p, hsa-miR-99b-5p
